Organism: Homo sapiens
Source: DisGeNET, all sources
Class: Congenital Abnormality

Score 0.3 or more (42):
- SATB2 (SATB homeobox 2)
- TP63 (tumor protein p63)
- COL2A1 (collagen type II alpha 1 chain)
- IRF6 (interferon regulatory factor 6)
- MSX1 (msh homeobox 1)
- TGFB3 (transforming growth factor beta 3)
- FGFR1 (fibroblast growth factor receptor 1)
- FGFR2 (fibroblast growth factor receptor 2)
- FGF10 (fibroblast growth factor 10)
- NEDD4L (NEDD4 like E3 ubiquitin protein ligase)
- PDGFRA (platelet derived growth factor receptor alpha)
- RYK (receptor like tyrosine kinase)
- TGFB1 (transforming growth factor beta 1)
- TGFB2 (transforming growth factor beta 2)
- TYMS (thymidylate synthetase)
- KIF7 (kinesin family member 7)
- CBFB (core-binding factor subunit beta)
- CHUK (component of inhibitor of nuclear factor kappa B kinase complex)
- DLG1 (discs large MAGUK scaffold protein 1)
- EGF (epidermal growth factor)
- FGF2 (fibroblast growth factor 2)
- FGF3 (fibroblast growth factor 3)
- FGF7 (fibroblast growth factor 7)
- FGF8 (fibroblast growth factor 8)
- FGF9 (fibroblast growth factor 9)
- FGFR3 (fibroblast growth factor receptor 3)
- MNT (MAX network transcriptional repressor)
- MTR (5-methyltetrahydrofolate-homocysteine methyltransferase)
- MYC (MYC proto-oncogene, bHLH transcription factor)
- NOS3 (nitric oxide synthase 3)
- PTCH1 (patched 1)
- RARG (retinoic acid receptor gamma)
- SIM2 (SIM bHLH transcription factor 2)
- SLC19A1 (solute carrier family 19 member 1)
- UBB (ubiquitin B)
- SUMO1 (small ubiquitin like modifier 1)
- FZD4 (frizzled class receptor 4)
- CASK (calcium/calmodulin dependent serine protein kinase)
- SPRY2 (sprouty RTK signaling antagonist 2)
- MTHFS (methenyltetrahydrofolate synthetase)
- BHMT2 (betaine--homocysteine S-methyltransferase 2)
- BNC2 (basonuclin zinc finger protein 2)

Score 0.1 to 0.3 (15):
CHD7, FOXE1, MECP2, TBX2, TFAP2A, TGFA, KMT2D, EFTUD2, HUWE1, MKS1, KLHL7, ARID1B, KMT2C, CLPB, PHF6

Score below 0.1, mostly text-mined (238):
TBX22, TBX1, GRHL3, NHLH1, ABL1, CALML3, CSRP3, COTL1, MIR140, BMP2, CDH1, CDKN1C, COL11A2, IL1B, IL10, MEIS2, MTHFR, PAX9, RPE65, TNF, UVRAG, AXIN2, CKAP4, LEF1, CRISPLD2,
BMP4, CRP, DLX5, FOXF2, GABRB3, GOLGB1, IGF2, IL1A, IL6, MMP3, MN1, TNFRSF11B, NECTIN1, SOX9, SOX11, WNT1, WNT9B, CXCR4, IFT88, TTF2, HAND2, VAX1, GREM1, WNT10A, OSR2,
NAT1, NAT2, ABCA4, ADM, AGER, AHR, ALPP, ALX3, ATHS, BCL2, BHMT, BTF3P11, CASP3, CAT, RUNX2, RUNX1, CBS, CD40LG, CDKN1B, COL11A1, CLDN4, CTLA4, CTNNB1, CTSL, CYP1A2,
CYP24A1, DLX6, EDN1, EPHA4, EPHB2, EPHB3, EPHX1, STX2, EREG, ESR1, ETS1, F5, F10, F13A1, FGD1, FOXC2, MTOR, GAD1, LRRC32, GAS1, GFAP, GLI1, GLI2, GSTM1, GSTP1,
GSTT1, HDAC2, HOXA2, PRMT1, HSPA5, HSPB1, HSPB2, HTC2, IL1RN, IL2, CXCL8, IL17A, IL18, ITGAX, JAG2, JARID2, LEP, SMAD2, SMAD3, SMAD7, MEOX2, MMP2, MRC1, MYD88, MYF5,
NOTCH1, NT5E, ROR2, PAX3, PCNA, PDGFRB, PGR, POU3F4, SRGN, PRH1, PRH2, MOK, RARA, RBP4, ROCK1, RPL5, RPS19, SAG, SC5D, SCT, SIAH2, SLPI, SNAI1, SOD1, SPP1,
STAT3, MAP3K7, TBX3, TCF7L2, TCOF1, TGFBR2, TIMP2, TNS1, TP53, NR2C2, TTR, TWIST1, KDM6A, VEGFA, LAP, SHOC2, RBM10, SMC1A, TKTL1, FGF16, HSPB3, SPAG9, ARHGAP29, ITM2A, GDF15,
NCOR1, HDAC4, MAFB, WDR1, CIB1, SIX2, CCL27, FAF1, KIF3A, CILK1, MMRN1, PDS5B, PHF8, KAT6B, RBFOX2, GTPBP4, ATRNL1, FOXP1, PDLIM3, RMC1, GAL, CRNKL1, ATG16L1, NAT10, FBXW7,
KIF21A, NXF3, NXF2, PDGFC, SLC2A9, DUSP22, ADAMTS9, TIGAR, SMOC1, STN1, ADAMTS20, PIF1, ASRGL1, CLPTM1L, DDX59, LRMDA, LOXL3, DCD, CANT1, EVC2, SLCO6A1, SLC32A1, SEPTIN10, ZNF385B, RBM33,
BRWD3, AMIGO2, GSTK1, MIR106A, MIR146A, MIR210, MIAT, MIR133B, MIR374A, LINC01672, OCLN, MIR4680, LOC102724560

Disease: Cleft palate, isolated
UMLS: C1837218
